Organism: Mus musculus (genes given as human orthologs)
Source: Harmonizome dataset ENCODE Transcription Factor Binding Site Profiles (part 3 of 3)
Set type: transcription factor binding site profile
Association: gene-transcription factor binding site profile associations by binding of transcription factor near transcription start site of gene in cell line
Measurement: transcription factor DNA-binding by ChIP-seq

Genes, continued:
C17orf78, TMEM273, RNF43, WIPF2, PPP4R1, MINK1, PCDHB17P, AKT1, RNF8, FBXO33, B3GNT7, NTS, ESD, ALMS1, PLEKHA2, AFTPH, CRTC2, PIKFYVE, BOLA1, PLEKHG3, MPP3, SPAG9, MRGPRF, SPIB, ARHGAP26,
NUP160, PCDHB6, NAA50, RNF183, C22orf23, CHMP1A, PEX11B, SPRYD7, SLC16A11, COX5A, PEAR1, PLCD3, DDIAS, NCOA3, MOCS1, MBD4, IRAG1, CDKL5, PCDHGB4, IL15RA, TMEM203, WFDC2, ERICH2, DPY19L1, SLC22A5,
ATP11A, PFN4, METTL26, H2AC20, ELAPOR1, TIGD2, PDGFC, ARHGEF12, PGPEP1L, ADPRHL1, THRAP3, CUX1, FHOD1, NUP85, PMM2, SP3, RHBDF2, CCDC137, KLK8, PCDHA5, NDUFV2, SIK1, NECTIN1, PKM, PKIG,
TTLL1, MKRN2, SDHAF3, TTPAL, GNPDA2, APOL2, MIR20A, MYRF, INTS1, RFC4, HSPA4L, FSD1L, DTYMK, SYN1, CBR3, CTDSP1, SGO1, ADORA2B, ETS1, SNHG11, AARS2, RTEL1, PIGO, GALNT10, ARHGAP30,
KRTCAP3, METTL2A, ARL8B, BMI1, IDNK, SNAI2, RPS3A, WIF1, GMPPA, AHCYL1, GOLGA2, CCNJ, GSTT2, H4C11, PLCL2, ZNG1A, MAN1B1, CPNE8, TP53RK, SPAG1, NT5C, KREMEN2, GABPB2, FEM1A, ZMYM3,
ERCC8, PCDHB2, OSBPL11, XYLT1, CCDC14, RPH3AL, UTP25, NDUFA12, RNF149, ARMCX4, ERMAP, NGRN, SNORD42B, CRBN, OSBPL3, CYP19A1, NEPNP, YEATS4, KIF1B, SNF8, ARL4A, TBL3, KCNQ5, GNPAT, CPEB4,
FAM149B1, ARRDC2, TMEM220, LTB4R2, SLC4A8, RPL10A, HERC3, PRPH, OGDH, ECT2L, CCR7, DTX3L, MAP3K6, ADNP2, FOXO6, MAP3K12, ACTB, MYH11, ALDH7A1, SKIDA1, ADO, C16orf95, DHRS1, HARS2, TACR3,
DPY30, FRS3, HHIP, SLC39A13, CLU, TECPR1, PRKCG, NPL, ALPK1, SNED1, CLEC18A, EHD3, ULK3, STIP1, AHRR, PRDM13, NR1H3, ZBTB46, SLC25A5, CCDC110, SLC2A4, CPNE4, FBXL13, H2AC25, LRRC26,
RASA4, ELOB, HDHD2, CTBS, GPCPD1, BLVRB, TAOK1, GIMAP3P, ADM, RRBP1, S1PR2, NDUFAF6, ULK2, IPO4, ADORA3, SCN2B, CES1, SFMBT1, SERP1, ALDH16A1, RSF1, MIR499A, PLA2G1B, SYK, SVOP,
PXMP2, LGR6, CLASP2, NLRP12, FAM178B, NUDT6, UBFD1, TMEM176B, FBXW5, ZNF189, MRPS18B, PDRG1, HEATR5B, AMN, TEX264, ZPBP2, TCIM, ZNF777, RPS15, FAM50B, WSCD1, DCTN1, SERPINA11, EPN2, DMAC2L,
ATP1B4, CSMD3, PMCH, EFNA2, COQ8B, VIRMA, PITPNC1, PLCG2, NR2C2AP, TMEM65, PNMA1, HOMER3, OR52B2, DUS2, CYP1B1, CRTC3, PMP22, SYNPO, KCNG3, IL40, SLX9, BTC, EMSY, PADI2, CNN2,
RHOBTB1, TRPA1, AGPAT2, PIERCE1, CD9, IDH1, SUCLG1, BEST1, DPYSL5, FSTL4, ZSCAN18, GPR108, TDRD3, AKAP1, TOMM40L, RBFOX3, DEPTOR, NHERF1, PSTPIP2, ARHGAP19, SLC16A14, H19, CALCB, THUMPD1, SYF2,
HLA-DOA, ZNF710, GGCX, KLHDC10, IL36G, SRR, ZNF593, RBM43, KIF23, MIIP, M1AP, FBXW4, PLEKHH3, ZBTB10, MSRA, HIRA, GRAMD2B, HCRT, NEURL1B, SH3GLB2, ANKRD46, TNP2, PCDHGA11, ZFP36L2, TCF25,
RPL22, BCL7B, NKPD1, RIMKLA, ZNRF1, HMGCL, UQCC2, NDOR1, TTLL6, TAFA2, SUPT5H, TFDP2, CLCC1, ATP8A1, HOOK1, SNRNP70, FAF2, RNF170, STAM2, IRF5, PLEKHG4, FADS6, SOX8, PKN1, TRAPPC3L,
MXD3, AKAP14, AGO1, DDX47, IFT46, BACC1, IMPDH1, PLA2R1, GAS1, SNHG5, PSMB6, GPR135, MSANTD2, VAC14, POU2AF1, SCARNA2, TMEM38B, CLYBL, RSPO2, MET, UNC5CL, LGALS12, ERRFI1, C1GALT1, EME2,
CXCL3, LONRF2, MGAT5, DYNLL1, TENT5A, NRF1, PCDHGA3, BRD7, MIX23, SORT1, TXLNB, ZNF638, CMTM3, PLPP2, SDHB, MSANTD1, POLR2H, MATCAP2, WDR70, SPMIP4, FOXK1, NECTIN2, TFCP2L1, STAU2, GALE,
BECN1, SNORD70, ACP5, SH2D7, TRIB2, CLDN20, KANSL1, COG2, KCNH1, TPR, ABHD14A, CCDC9B, PPRC1, BRD4, PROM2, BCKDHA, H2BC21, C8orf82, SLC35E4, CCDC134, GPR84, ZC3H7B, CTSC, CDH24, PERP,
EPO, TRIM9, NDST2, OXLD1, PNRC1, HBP1, TGIF1, CFAP100, IER5, CRYZ, PTPN9, SLC5A1, LRRC45, ZNF346, TGFA, RPL23A, IFT25, ZNF205, TSPAN1, RPS19, SGF29, ASXL2, FASN, PLEKHO2, COL26A1,
SCARA5, OCSTAMP, TCAP, ZNF526, TARS2, CXCR6, CATSPER2, SKIC8, PHKA1, DDO, COMMD1, PINLYP, TSPAN2, ASB7, PHTF2, ITGA10, ANKRD35, SLC25A28, DHX16, YIPF6, ALOX12, OLFML1, RNF10, MON1B, ANKRD2,
PTGER4, HS3ST2, MAD2L2, APOB, POMC, EHD2, RPRM, SAE1, CRTAP, APLF, CDC14A, TRIP4, LETM1, MYO5A, FAHD1, LCORL, MIR143, FSBP, CATSPERG, TRIM50, INSR, SIK2, SLC10A2, ATP2A2, PTGR1,
S1PR3, MBTD1, TPH1, IQGAP2, PRKCH, RWDD2A, PCP4, HCN3, CLN3, ZNF277, KCTD3, ELF4, RTN2, NUDT8, CRYAA, SUFU, CDC25B, RUNDC1, WDHD1, SNORA74A, TAAR9, OR2F2, DAXX, RPS17, ZNF23,
STK24, NRCAM, FAM227A, CDKN2AIP, SLC25A31, DDX41, SIX5, NMRK2, KANK3, GNAI2, GRHPR, PYM1, GNA12, MDP1, SYT8, OR10AD1, EIF5A, STX4, FBXO11, KAT6B, GNG5, AASDHPPT, MAPK1, ACSL6, CFAP184,
RDH10, DOP1B, NCOA5, ERBIN, HAPLN2, SHCBP1, CSF1, RFTN1, AKAP8L, PURG, MTERF3, ABHD5, ELFN1, METTL24, PHLDB1, ADH1A, LOX, RASGEF1B, TSPAN18, KIF18B, MVK, ATG16L2, ZNF385A, FLNB, ECT2,
TTC3, SRF, KCNA3, ARHGAP45, TIPARP, STAT2, PIK3R1, MRPS24, ETFDH, CARD11, ITCH, MFSD6, EIF4ENIF1, ATP5PB, ARMCX2, METTL17, ERLIN2, BBOF1, IKZF3, TM9SF2, AKR1B10, RINT1, CLPTM1L, AMOTL2, MRPL39,
SMAGP, INO80, ZFR2, SF3B2, APTX, GALNT4, LRRC42, ZNF595, FAM168B, RRAS2, IRF1, STUM, DHX8, FAM187B, GPR87, RCOR2, ENOPH1, TRH, FNDC11, DOCK5, BLTP2, DHDDS, CDCA4, P2RY13, GGT6,
MYH4, OXR1, TAL2, OPRD1, DTWD2, RHBDD2, SH2D2A, GIGYF2, TBX22, ADGRE1, DTNB, TOR2A, MYDGF, MRPS18A, AMDHD1, ZSCAN10, ELMO1, FAM8A1, NPR1, MRGBP, ARF4, FHIP2A, BTNL9, KLF4, IGF1R,
SOST, PCDHB18P, TNNT3, TMEM240, PSMC4, CSTF2, ALDH3B2, AP2A1, DIPK1A, GATAD1, DCAF8, KIRREL1, AMIGO3, TMEM87B, EXOG, DYNLT5, MEA1, ALCAM, BCL2L15, OR8A1, SS18L1, ACTR1A, PTH2R, ABCA17P, TBCK,
ARID1A, PSMC5, SFR1, DYRK3, RARA, DAGLA, MMP28, GAL3ST2, SNORD65, UQCR11, SP1, PEX7, DIXDC1, ARMC10, COMTD1, TRAPPC3, METTL23, SIN3A, TOB1, XK, PRR5, SNCG, MIR129-1, KAZALD1, IGF1,
PAFAH1B2, PCDHGA8, SLC25A38, FOS, CD7, YKT6, CTSO, STX1B, SCGB2B2, SMIM13, TTLL13, LIMD1, EGR1, ZUP1, ARL5B, LTBP1, RBPJL, ITPKC, KLK4, SLC2A6, OGA, HIP1, UBR3, FOXS1, PML,
LRRC58, ST6GALNAC3, SYCP2, DNAJC5, HCRTR1, GON7, UNC13B, BIRC2, TMEM95, UPK3A, CCNA2, FAM3A, RAB31, HSD17B8, REPS2, PMAIP1, TTC12, SH3BP2, HSFY2, CEP41, ITGB1, EIF2B3, ZNRF2, ZBTB11, CRB3,
TNFRSF11A, BCL7C, HUS1, FANCD2, SETD5, DBF4, KPNA4, PCDHB5, WFDC11, SH2B1, PSMB10, TNR, AACS, DUSP4, TM9SF1, H2BC3, GALNS, RTN4R, ACAD11, MAPT, GORAB, SNORD53, MELTF, DKK2, TPH2,
PTHLH, DNPEP, GFM1, RGS9, THTPA, FNDC8, SLC2A5, MSL1, BANK1, GSTO1, ARX, RTL8B, TTLL8, HEXB, MIR335, PCNX3, RDM1, TMEM278, SPR, MORN3, ELF5, PIGT, F11R, ACTN1, HCLS1,
ATP6V1B2, ROR1, MSH4, SLC22A7, NFATC3, SNAP47, STX19, MRPS5, PHLDA1, HIBADH, NWD1, LAMTOR2, RERG, SNORA7A, PLEKHA4, MRPL57, BTBD10, SSUH2, OLFML3, IFNGR1, PHRF1, TTC21B, TM7SF2, SLC6A8, CSTL1,
ABL1, LUC7L, POLD1, CERK, GALP, TTC19, FAM169A, MIR449A, UGT3A2, BCR, NXPH1, TANC2, ZNFX1, AAK1, R3HDM2, MC3R, RETSAT, LGALS8, ITM2C, TPGS2, DISP2, AAAS, ZKSCAN5, MICOS10, PTGES3L,
GATAD2B, BLOC1S3, SRRT, KEAP1, HAGH, RAB1B, USP27X, PKMYT1, RAB5IF, RALGAPA1, AP3M1, TMEM131L, ADAMTS7, RMP64, HM13, PLAA, ZMYM5, AKR1B1, DKK3, LMAN2, OLFML2A, DNAJB9, SEC63, KLK3, PLSCR4,
MINAR1, OTUD3, FNTB, SEC62, ICAM5, ERGIC1, QRFP, QTRT2, LIN7C, C11orf24, GIPC3, MAPK9, RAB11FIP4, CCDC66, CBX7, RNF135, COG5, ARPC1A, CCDC38, SBF1, SMARCC1, SPPL2B, GOLPH3L, MSH3, LRRC41,
ATF7IP, CNNM3, SLC4A7, ZDHHC18, SNAI3, RPS16, S100A14, APLN, PPEF2, PSORS1C2, NCAPH, CYP1A1, EFCAB6, NAAA, C5orf63, TMEM247, ACAT1, HTR3B, WNT10A, ACAA1, PRRC2B, MYD88, PRKAR2A, ADSS1, TNNT2,
ASRGL1, AFG2A, NSUN4, EZH1, NDUFC1, KNDC1, EARS2, PTDSS1, CLPP, PSEN1, PKN3, TSR2, SUCLG2, TGFB1, SMIM12, IQGAP3, NMT2, CEP70, ZNF764, LRRK1, SFRP2, PISD, GADD45GIP1, LAMC1, DCAF10,
ZBTB7C, SNORD67, UBL7, SPIN4, NUDT1, LMNB1, ITPRIP, TFAP2E, PSME3, KMT5C, PTGES2, GADD45A, MAP2K7, CCDC121, SNX4, CNPY1, GDNF, THEMIS2, UBR2, PDS5A, PAQR7, UBL4A, PLA2G6, VEZT, KCNMB1,
SUMO2, TRADD, DRC12, RAB37, ABCD1, RPS9, PCDHGB2, EIF4A3, ZNF362, ANKH, POFUT2, ACP2, E2F3, API5, C5orf22, ZNF706, PITPNM1, PDCD2L, ITGA1, SAA3P, TPM4, VMO1, DUS3L, UTY, LENEP,
RTL9, SDC1, MCPH1, HSPA9, HBS1L, ZNF416, IDUA, TMEM138, BUB1, C21orf91, ARMC8, MAN2A2, AIPL1, TTC17, IGSF11, ANKRD33, C1QTNF1, REC114, ILF2, SCNN1G, BLVRA, PIK3AP1, SSU72, SH2B2, PRODH2,
KEL, PROP1, CDX1, PELI1, ZFR, CUL5, GUK1, INO80D, BCL2L11, FANCC, TWSG1, HADH, BSPRY, RNF169, BBS1, TIRAP, ZGRF1, NSUN6, CSDC2, CRYBG1, CLN5, ARID2, UCK2, BRPF1, BRSK2,
MEPCE, DDX27, DDRGK1, DRD1, SLC25A22, CCR10, MAFA, ADNP, KIF14, PER1, SCN3B, DVL2, MRPL51, PNRC2, ZNF208, CLCN4, COX6A1, CXCR4, TRMU, CAPN8, CCDC6, ABCC10, LIPG, KMT2B, YTHDC2,
PPP1R16B, SPEF2, TNFSF4, PPP2CB, RBM15B, COL23A1, THAP6, IMPA2, GRN, CRX, POC1B, CLPB, RNF34, MED19, MRPL11, ISLR2, PARP11, TOM1L2, FAM241B, PDK2, ELOVL6, HIF1A, CIBAR2, SLC12A9, ZNF174,
TPRA1, EIF2B4, ST14, CCDC88A, FNBP1L, SLC35B1, VILL, GALNTL5, EFCAB11, GLA, TIPIN, CXCL12, CRIM1, MIR145, ALG5, FOSB, TMEM238, CYREN, SIT1, PTPRJ, EIF2S1, U2AF2, ADAM32, PPIL6, CDC42SE2,
KDM7A, ASF1A, PPP1R3D, HOOK3, KISS1, ABI1, SASS6, PCDHB15, PLRG1, NOL4L, COG1, FBXO6, PPP5C, ROBO3, DGKG, EFCAB14, SNCB, EXOSC7, CIROZ, TRMT1, ZSCAN21, TMEM258, NUP210, AARSD1, STAG2,
TBL1X, CENPS, TLN1, TUBG2, RAMP1, CDS2, PIK3IP1, TRRAP, SNORD99, PPP1R14A, HERPUD2, DOK1, KIF26B, TMEM198B, MRPL17, PANK3, NHLRC1, CENPC, CIZ1, TRIM2, GNMT, PRND, SAXO5, CR1L, ZSWIM7,
TMEM266, MAZ, VSIG10, SNX15, ELOVL4, HSH2D, PRKRIP1, TMEM147, ZMAT5, EXOSC6, ZNF326, PDE6C, CIPC, WBP2, MED11, TEX36, EXOC2, UPF3A, C1orf56, SSR3, PTPRE, PCYT1A, HIC1, RHBDL3, ZNF236,
CITED2, TLCD1, AP3S1, ATAD1, CCL4, VSTM2L, TRIM29, MEAK7, AMDHD2, TMEM198, CATSPER4, PTPRU, SENP7, RHOBTB3, LAMB1, RALGDS, REST, GYS1, GYPA, C15orf40, SCGB1C1, GTF2H2, MIR1199, GSTM3, IRAK3,
MYL12A, CASP8, H4C14, TRIM46, NSG2, MAFF, GARIN5A, GDF15, APPL1, IKBKE, POLR3F, CNDP2, TOMM6, WNK3, ATP5MC2, TMEM134, ALDH8A1, KRTAP4-6, PKNOX1, LPXN, PCDHB16, TEC, TLR6, FAM220A, TRPC3,
HPCAL4, FSAF1, DMTN, TGFB1I1, DENND10, SLC12A2, PCDHGA4, DAP3, HEPACAM, FGFR2, EPDR1, ABCC4, TRAPPC2L, SCARNA17, MRI1, MIR190B, SEC24A, GDPD1, TRIM59, GJD3, NPHP3, YWHAH, GP9, UQCC3, TRIM21,
WDR5, CTCF, PCDHB7, RARS1, LITAF, ENGASE, H1-7, CD96, EMP2, TREML2, PRKAG1, SUPT3H, FBXO42, SCRN2, ALS2, MAF1, MARS2, EGR2, FAM3B, GNL3L, TMEM222, FCN1, TRIM62, H4C16, ZPBP,
RGS3, CASP2, GSTM1, BEST2, AK3, ACOT9, RAMAC, DECR2, AVPR1A, DPEP3, HTR1D, RASGEF1C, LAMC3, ZCCHC2, ARRDC1, CFAP43, CRHR1, PRKCA, DCP2, CFL2, PLXNA2, PRIM2, COLGALT1, SEC22B, GRK4,
FKBP4, ASIC1, WRNIP1, TGM2, RAB32, SLC47A2, PPY, LETM2, POLE4, QKI, NENF, NFIL3, TNFRSF11B, FGF7, OR2AG2, KCTD6, CAVIN2, YRDC, AVEN, FAM13A, ARHGEF16, FAR1, MADCAM1, FGF19, C9orf40,
KCNE3, SLC36A1, CELF5, PDAP1, KIF20B, ITGA3, PLEKHG2, FDXACB1, GNG7, CHRM4, ZNF239, THCYTX, PSMG3, TARS3, GCK, YIF1B, MAPKBP1, PRRC1, BCAR3, ATPAF2, ARHGEF17, THRB, ATOSB, GZF1, SORCS2,
DST, PKP2, GLIPR1L1, SELENOO, PXN, INHBE, EXOC6, FBXO3, CRY1, GASK1B, NANP, TYROBP, ARHGEF40, BRS3, C3orf18, NCEH1, JDP2, CDIP1, LATS1, RUNX1, ANKRD42, DENND2C, CEP89, ME2, WDR45B,
CDC42EP3, MXRA8, SH3GLB1, RSPH3, C1QL3, OGFOD1, TMEM201, PBXIP1, RBL1, RABGGTA, PTPN12, PPP1R15A, RRAD, KSR2, LOXL3, SCAF4, IRF2BP2, B3GALT6, DLX3, C9orf78, SLC1A4, CRYBB3, NME8, OR52N4, MMAA,
RHOT2, RDH11, HVCN1, NHERF4, MGARP, H3-3B, DOK3, RHBDF1, MARCHF9, DAZAP2, USP34, FAM161B, PPARA, JMJD4, FLOT2, ARL5C, JUP, FAM43A, ZNF148, PPT2, TSPYL1, RPS29, TRMT6, SAMD1, FAM156A,
SOX10, TEKT5, TFEB, ENPP1, MAS1, HECTD2, TMEM59, ERN1, C4orf36, PINK1, MCFD2, ING2, PTCH1, PTPRVP, NAPRT, DCAF15, MAPK6, TSEN34, CPEB2, COXFA4L3, MRPS34, IGFBP3, EFCAB3, TLE6, PDLIM7,
DPF3, SPHK1, ABCG1, DUSP16, SRP72, AGAP3, SNX18, SACK1H, DFFB, SLIT3, CWC27, UNC50, NFKBIZ, IRAK1, FOXK2, CNN3, KIFC2, GIN1, MIR92A1, GLOD5, EIF1AX, DHFR, ZNF780A, TBX6, DET1,
PPP4C, USP20, PAPSS2, LRFN1, TACO1, PGM3, LGI4, HMGB1, TP53, ENTPD6, CNKSR3, HASPIN, IL33R, TTC33, RUFY4, KRT7, UTP3, SLC35G3, NOP9, EIF4H, RSAD1, PPAN, RRP1, MIR762, SNHG10,
LNX2, RPRD1A, CHCT1, ZSWIM6, RADIL, STK11, HOXA10, LYRM7, FADS1, IAH1, ZBTB34, JAGN1, CEP152, RHOD, QTRT1, CDH12, SENP5, CACNB3, TNFRSF13B, MED4, FBXL22, OSBPL8, EDAR, RAI14, WDTC1,
SPTY2D1, C4orf33, NTAN1, FLRT3, NUPR2, ECHDC2, ARL5A, ATP6V1E1, YDJC, ST8SIA1, ZNF32, MINDY1, CCDC28A, RPL7, SMC3, TIMM17A, ZNF263, GATB, COPS7A, CNOT4, OAT, SEC61B, BTRC, GBGT1, CBL,
LPAR3, TMEM242, SNORD52, FANCI, GGT5, LRCH1, UNC13D, AKTIP, SCAF11, NT5M, USP1, RETREG3, CERCAM, TBC1D1, CSN1S2BP, MEMO1, CARMIL3, SCPEP1, TADA1, RXYLT1, SFXN3, GIT1, TMEM158, RGS20, PPP4R3B,
CDK14, NEK9, CPOX, HSD17B6, CMC2, BAP1, ADHFE1, LRTOMT, CAB39, DUT, INTS14, WFDC12, RASL11A, ACOT2, MAFK, ESS2, SYCE2, VPS13B, RHOBTB2, HACD3, CTTN, CCDC138, TLK1, SHARPIN, TBL2,
TMEM167B, MTIF2, MAPK3, MYCL, MAP3K10, RAD1, METTL8, OXSR1, FBH1, OSCP1, PPP1R3C, ARSB, DNAJC7, PPA2, IFITM1, MARCKSL1, GMFB, FOXA3, DLGAP3, PSMD8, DUSP1, PBX4, SIK3, TMEM127, RPS6KA5,
PGAP6, POLR3E, LMTK3, TIAM2, PTCH2, SPMAP1, CLEC5A, GGNBP2, PRELID1, NDUFS7, EIF3F, ACHE, MIR27A, MIR338, SAMM50, CCND2, MCM9, PAK1, ZNF280D, AFG2B, CYP27B1, POU2F2, CHMP7, LMBRD1, STK38L,
ZNF830, UCHL3, HK1, ABHD18, SOCS1, IRAK1BP1, ROS1, PHF2, TARBP1, EFR3A, TYW3, RIPK1, SNORA78, WRN, NCAM2, BTN1A1, ERCC5, RPRD1B, SPP1, DPAGT1, LTO1, ITSN1, CLIP2, FBXO2, HS3ST1,
KLHL25, H2AZ1, FLACC1, ABRAXAS1, HJURP, SLC22A16, EGLN1, KCNK15, PCDHB8, IGFBP5, STT3B, SPSB2, DPH1, TAF9, MRPL38, IFT80, DNASE1L3, CEP350, CSNK2B, POLR2J, ASCL2, PRSS41, IPO5, SLC27A4, DDHD1,
TYRO3, AXIN2, SLC37A3, ZNF12, PPP6R2, FEN1, SEC31B, VAT1, C2, PCDHGA1, ING5, DTX2, SFTA2, KYAT3, AMH, MFSD2B, RNF215, BCOR, GNB3, EPM2A, ABHD17B, RFLNB, LRWD1, NPFF, LRP2BP,
MYOD1, OTULIN, ODAD1, RPS18, TEDC1, THRA, FBXO22, OLFML2B, GRK6, GRK2, ZSCAN29, GNA14, NME2, SLC25A43, CIMIP5, ASB16, BSG, C2orf42, SECISBP2, KIF17, LRRC66, NREP, PPP2R2A, ELP6, FAM89B,
SYNM, POLE2, IL17D, ST8SIA6, RNLS, SLC38A12, CABYR, MEP1B, AKT1S1, PSMG2, MED23, LOC100505767, CREBL2, CYB5A, DUS4L, TTYH1, ISG20L2, ZNF726, PLK2, SACK1D, RPP30, PACRG, MIR191, SLC35D3, GLYR1,
RFX2, OXTR, SLC28A1, TOMM5, SIRT4, COPRS, NPC1, COL1A2, RILPL2, TIMP2, SRPRB, MRPL20, GTF3C6, ASGR1, CA13, AP3D1, P2RX1, FMOD, SAMTOR, ELOVL1, CYB561A3, HINT1, C12orf43, MBLAC2, CCDC191,
SNORD37, ZCCHC18, ODC1, AMACR, SMIM14, B3GALNT1, COPS5, TCEA2, IRGQ, BCL2L1, BAG6, ARMH3, DCTD, ZBTB25, SECISBP2L, ASB18, DAAM1, SLC12A7, BCL6B, FAM222A, ANKRD44, AFF4, CEMIP2, CYTH4, GLB1,
PSMD1, ACCSL, ZC3H12D, COL27A1, DHRS3, COX11, MTARC2, SPHK2, TCERG1L, CZIB, AKAP8, LY6K, EEF2, SEPTIN6, NXPE3, CHST7, WHAMM, LMOD3, ELMO3, PRUNE1, SLC17A7, DEF8, PDXP, EBP, ZNF703,
PABPC4, RFC5, IMP4, SLC44A4, ABCA2, YPEL5, ABCC5, PDIA3, DLEU2, NUP62, RAD51AP1, SMOC1, HEPACAM2, USB1, GTSF1L, MAP1A, ADH5, MTMR6, FLOT1, PABIR1, METTL25B, SUGP2, TCAF2, ZC3H7A, MED1,
SEMA5A, MAP2K1, ATP1B3, ATP6V0D1, YPEL3, CDK18, SEMA3C, POMK, BRWD3, TMIGD1, SMPD4, EDEM3, RAD50, SLC60A1, NAA16, NOTUM, ADAT2, ZMYND10, USF3, CDH26, DDX24, GTF2IRD2, UBE2K, IRGM, KLF5,
OR51B2, OPN5, MRM2, CECR2, MXRA7, AIRE, DTNBP1, TLNRD1, RSL1D1, HMCN1, LAMTOR4, EPS8, CDK5R1, IL11RA, PI4K2B, NASP, YJU2, GGA3, AUH, RTN4RL2, ZMYM2, PIK3R5, GPATCH11, RNF181, RNF141,
ZDHHC2, EIF2AK2, ZNF775, SLC2A1, SURF2, ERICH4, NOP14, CCR1, RPL34, IL20RA, ACBD5, JAM2, CCT6A, EPPIN, HSD17B14, ERFE, SNRNP35, ATP11C, MAPKAPK3, BAZ2A, GNG3, RETREG2, CIAO1, ARHGAP20, SMAP1,
TNFSF14, RPIA, ERH, DNAJC1, TACC1, PANK2, TYSND1, CYSTM1, CD24, ADAMTS19, DDX46, CAMK2G, PPP1R12B, IFT20, CKAP2L, RASGEF1A, LMO7, BBS10, MIR17HG, KCNK13, GNA15, SLC2A13, PPP6C, SPTB, TSPAN6,
ZNF3, USP42, PTCD3, POLQ, CCNO, MC1R, ZNF24, BICD2, PPP1R21, SOX15, CDT1, ELL2, EGLN3, TMC4, LGR4, NPTX1, THSD7B, FLYWCH1, TRAF3, FEM1B, ECH1, CYBC1, KRTAP5-1, OR12D3, GADD45B,
TAF1C, PRKAA2, TMEM229B, INPP1, FKTN, MIR592, DMAC2, FIG4, IDO1, UQCC5, MAP1LC3B, CWH43, MFSD6L, ST3GAL5, JAK2, PTEN, C1QA, ANK2, MPND, TNS2, INCA1, ZBTB44, SNX29, ATAD3A, DNAI1,
DTD1, GPANK1, POLR2I, CDH10, PLTP, MCUR1, RPL14, TMEM106C, FBXO44, CFC1, ZFP41, PEX1, SNORC, LDB1, HTATIP2, BCL7A, RIPOR3, VAMP5, PRM3, LBR, UCHL5, CREM, DEFB129, DSCR8, HYCC2,
MANBA, KMT5A, EP300, PHLDA3, TEX2, CCDC85B, DISC1, CENPB, TMTC4, S100A1, EPHA4, MXI1, TCP1, BAX, MRPS25, THOC1, KPTN, ADAMTS17, ETV2, UBAP2L, ACTR1B, HNRNPC, SUSD6, SNX19, RAB33B,
ALDH1B1, PPARD, RAB11A, SGK2, VEGFD, CD55, RNF103, PRKCD, PPIP5K2, TNS1, ZCWPW1, PRKX, HYOU1, BAHD1, SF3A3, TIMMDC1, GNPTAB, PGA5, COIL, STK4, ZNF598, SAPCD1, SLAIN2, SLC25A40, DENND4C,
ATOH8, MRPS7, TNFRSF12A, CD6, OCM, ZDHHC6, ALG12, CLCN3, C12orf42, SPRED1, TENT5D, SPO11, SNORA64, TBC1D10A, RNASEH2A, SHBG, CYP46A1, TRIM63, RBM48, CDC42BPA, ZDHHC14, CEBPD, ZNF341, KIAA1549, THAP12,
HPS1, ZFP91, CATSPERZ, ITGA4, SAMD5, RUFY2, CCDC88B, CDIPT, ANO6, FBXO24, USP25, KRT222, NYAP1, TRPC1, PRSS48, DRC2, PRKAB1, NKAIN3, CADPS, NTN5, CYBB, OTOF, LRRC3C, AP4M1, PNP,
BLOC1S1, PARM1, MIR330, SMAD3, KCNA7, PRKCI, ITGB1BP1, THAP11, IVNS1ABP, MTCL1

Set: CTCF_CH12.LX_mm9_4
